# positive regulation of fibroblast proliferation

Organism: Gallus gallus
Source: Gene Ontology annotations
Aspect: biological process
Evidence codes: IEA electronic annotation

Any process that activates or increases the frequency, rate or extent of multiplication or reproduction of fibroblast cells.

Genes annotated directly: involved in, IEA (12):
A0A8V1A6N8 AQP1 CD74 CDK6 DDR2 E2F1 EREG FN1 IGF1 MIF MYC WNT2

Identifier: GO:0048146
Synonyms: up regulation of fibroblast proliferation; up-regulation of fibroblast proliferation; upregulation of fibroblast proliferation
Parent terms: is a positive regulation of cell population proliferation; is a regulation of fibroblast proliferation
Regulates: positively regulates fibroblast proliferation
